# optic atrophy 3

Organism: Homo sapiens
Source: GenCC gene-disease validity submissions

Genes (1):
- OPA3 (outer mitochondrial membrane lipid metabolism regulator OPA3): moderate (autosomal dominant, ClinGen) PMID:15342707 PMID:18496845; strong (autosomal dominant, Labcorp Genetics (formerly Invitae)) PMID:15342707 PMID:22776096; supportive (autosomal dominant, Orphanet) PMID:15342707; definitive (autosomal dominant, G2P) PMID:15342707 PMID:25159689; 2 more

Identifier: MONDO:0008133
